ruffle
Gallus gallus, Gene Ontology annotations

Projection at the leading edge of a crawling cell; the protrusions are supported by a microfilament meshwork.

Identifier: GO:0001726
Parent terms: is a plasma membrane bounded cell projection; part of cell leading edge
Child terms with annotated genes: ruffle membrane (57)
Aspect: cellular component
Evidence codes: IBA biological aspect of ancestor; IDA direct assay; IEA electronic annotation; ISS sequence or structural similarity

Genes annotated directly (11):
- MYO6 (myosin VI): is active in, IBA | located in, IDA PMID:11447109; IEA; ISS
- MYH9 (myosin, heavy chain 9, non-muscle): located in, IEA; ISS PMID:1912569
- PODXL (podocalyxin like): located in, IEA; ISS
- BLOC1S6 (biogenesis of lysosomal organelles complex 1 subunit 6): is active in, IEA
- TLN1 (talin 1): located in, IDA PMID:9786953; IEA
- VIL1 (villin 1): located in, IEA; ISS
- TESC (tescalcin): located in, ISS
- ARF6 (ADP ribosylation factor 6): is active in, IBA | located in, ISS; IEA
- NME2 (NME/NM23 nucleoside diphosphate kinase 2): located in, ISS
- ARHGAP18 (Rho GTPase activating protein 18): part of, IEA
- MYO9B (myosin IXB): is active in, IBA

Genes annotated directly: located in, IEA (47):
- A0A8V0YTP2
- ACAP2 (ArfGAP with coiled-coil, ankyrin repeat and PH domains 2)
- ACTN1 (actinin, alpha 1)
- ALS2 (alsin Rho guanine nucleotide exchange factor ALS2)
- AMOT (angiomotin)
- APPL1 (adaptor protein, phosphotyrosine interacting with PH domain and leucine zipper 1)
- APPL2 (adaptor protein, phosphotyrosine interacting with PH domain and leucine zipper 2)
- ARFIP2 (ADP ribosylation factor interacting protein 2)
- BAIAP2 (BAI1 associated protein 2)
- BCAR1 (BCAR1 scaffold protein, Cas family member)
- C2CD5 (C2 calcium dependent domain containing 5)
- CAPG (capping actin protein, gelsolin like)
- CD2AP (CD2 associated protein)
- CDK6 (cyclin dependent kinase 6)
- CLIP1 (CAP-Gly domain containing linker protein 1)
- CSPG4 (chondroitin sulfate proteoglycan 4)
- CTTN (cortactin)
- DBNL (drebrin like)
- EZR (ezrin)
- FRMD4B (FERM domain containing 4B)
- ITGB1 (integrin subunit beta 1)
- KIF18A (kinesin family member 18A)
- LIMA1 (LIM domain and actin binding 1)
- MKLN1 (muskelin 1)
- MTM1 (myotubularin 1)
- MTMR14 (myotubularin related protein 14)
- MTSS1L (MTSS1L, I-BAR domain containing)
- NCKAP1 (NCK associated protein 1)
- NF2 (neurofibromin 2)
- PAK1 (p21 (RAC1) activated kinase 1)
- PALLD (palladin, cytoskeletal associated protein)
- PDGFRB (platelet derived growth factor receptor beta)
- PLCG1 (phospholipase C gamma 1)
- PLCG1L (phospholipase C gamma 1 like)
- RAB40B (RAB40B, member RAS oncogene family)
- RDX (radixin)
- RLTPR (RGD motif, leucine rich repeats, tropomodulin domain and proline-rich containing)
- ROCK1 (Rho-associated, coiled-coil containing protein kinase 1)
- S100A11 (S100 calcium binding protein A11)
- S100A6 (S100 calcium binding protein A6)
- S100B (S100 calcium binding protein B)
- SAMSN1 (SAM domain, SH3 domain and nuclear localization signals 1)
- SH2B1 (SH2B adaptor protein 1)
- SLC9A3R1 (SLC9A3 regulator 1)
- TLN2 (talin 2)
- TLR4 (toll like receptor 4)
- WASF2 (WAS protein family member 2)

Genes annotated directly: is active in, IBA | located in, IEA (5):
ASAP3 INPP5J INPP5K COBL ITGB1BP1

Further genes annotated to more specific terms (46):
EEF1A1, WWC1, PACSIN2, MACF1, APC, SRC, JCAD, ARHGEF2, EPB41L5, ITGAV, EGFR, ADAM17, PLEKHO1, LOC101750560, HIP1R, SYNJ2, PDXP, MTMR9, PIP5K1A, A0A8V0ZI40, PLA2G4F, ITGB3, PLCG2, LOC107050775, THEM4,
AIF1L, SPATA13, PLEKHA1, PACSIN1, PTPRJ, FGR, PSD, PPP1R19B, EPS8L2, ERBB2, MYO1C, PSD3, KANK1, FAM107A, EPS8, RAC1, PSD2, DLC1, BMX, SH3BGRL3, SH3YL1
